# ESS1

Organism: Saccharomyces cerevisiae
Source: YeastEnrichr library PPI Hubs BioGRID 2018
Set type: interaction partners of the named gene

Genes (94):
- RPS14A (40S ribosomal protein uS11 RPS14A)
- CPR6 (peptidylprolyl isomerase CPR6)
- YAR1 (Yar1p)
- PAI3 (Pai3p)
- BAT2 (branched-chain-amino-acid transaminase BAT2)
- YDL086W (carboxymethylenebutenolidase)
- TIF34 (translation initiation factor eIF3 subunit i)
- YPL108W (uncharacterized protein)
- YHR033W (putative glutamate 5-kinase)
- SPT23 (Spt23p)
- BNA5 (kynureninase)
- PRO2 (glutamate-5-semialdehyde dehydrogenase)
- HEM13 (coproporphyrinogen oxidase)
- YGR111W (uncharacterized protein)
- YJR096W (aldo-keto reductase superfamily protein)
- UBP10 (ubiquitin-specific protease UBP10)
- SIP2 (Sip2p)
- LYS21 (homocitrate synthase LYS21)
- YHL042W (uncharacterized protein)
- RPB2 (DNA-directed RNA polymerase II core subunit RPB2)
- YPT11 (Rab family GTPase YPT11)
- GOR1 (glyoxylate reductase)
- ARP2 (actin-related protein 2)
- TDA3 (Tda3p)
- STM1 (Stm1p)
- YIL060W (uncharacterized protein)
- ULP1 (SUMO protease ULP1)
- ADE12 (adenylosuccinate synthase)
- SWI6 (transcriptional regulator SWI6)
- RPN1 (proteasome regulatory particle base subunit RPN1)
- CMD1 (calmodulin)
- HSP104 (chaperone ATPase HSP104)
- NPT1 (nicotinate phosphoribosyltransferase)
- GPH1 (glycogen phosphorylase)
- BFR1 (Bfr1p)
- BCY1 (cAMP-dependent protein kinase regulatory subunit BCY1)
- TFG1 (transcription factor IIF subunit TFG1)
- CAR2 (ornithine-oxo-acid transaminase)
- MRX18 (17-beta-hydroxysteroid dehydrogenase-like protein)
- ENO2 (phosphopyruvate hydratase ENO2)
- AMD1 (AMP deaminase)
- AAT2 (aspartate transaminase AAT2)
- MVP1 (Mvp1p)
- MAL32 (alpha-glucosidase MAL32)
- SSA2 (Hsp70 family chaperone SSA2)
- SPT5 (transcription elongation factor SPT5)
- GON7 (chromatin DNA-binding EKC/KEOPS complex subunit GON7)
- OYE3 (NADPH dehydrogenase)
- YAK1 (serine/threonine protein kinase YAK1)
- IMA1 (oligo-1,6-glucosidase IMA1)
- OPT2 (Opt2p)
- SAP30 (Sap30p)
- TAL1 (sedoheptulose-7-phosphate:D-glyceraldehyde-3-phosphate transaldolase TAL1)
- HCR1 (translation initiation factor eIF3 core subunit j)
- RPB3 (DNA-directed RNA polymerase II core subunit RPB3)
- NAB2 (mRNA-binding protein NAB2)
- MLS1 (malate synthase MLS1)
- REA1 (AAA family ATPase midasin)
- YPT53 (Rab family GTPase YPT53)
- TOM1 (E3 ubiquitin-protein ligase TOM1)
- FRD1 (fumarate reductase)
- CCR4 (CCR4-NOT core exoribonuclease subunit CCR4)
- YDR061W (uncharacterized protein)
- RPD3 (histone deacetylase RPD3)
- PUP2 (proteasome core particle subunit alpha 5)
- MDH3 (malate dehydrogenase MDH3)
- IDI1 (isopentenyl-diphosphate delta-isomerase IDI1)
- PYC1 (pyruvate carboxylase 1)
- HXT6 (hexose transporter HXT6)
- WHI5 (transcriptional repressor WHI5)
- MPT5 (Mpt5p)
- LHP1 (tRNA maturation protein LHP1)
- IPP1 (inorganic diphosphatase IPP1)
- RPN11 (proteasome regulatory particle lid subunit RPN11)
- DOG2 (2-deoxyglucose-6-phosphatase)
- BUD21 (Bud21p)
- SLF1 (Slf1p)
- RPO21 (DNA-directed RNA polymerase II core subunit RPO21)
- HEF3 (translation elongation factor EF-3)
- ARR2 (Arr2p)
- RNR4 (ribonucleotide-diphosphate reductase subunit RNR4)
- SMT3 (SUMO family protein SMT3)
- DHH1 (DExD/H-box ATP-dependent RNA helicase DHH1)
- EMP24 (Emp24p)
- UTP22 (rRNA-processing protein UTP22)
- NCS6 (Ncs6p)
- PRE10 (proteasome core particle subunit alpha 7)
- PRP2 (DEAH-box RNA-dependent ATPase PRP2)
- TCP1 (chaperonin-containing T-complex alpha subunit TCP1)
- ABZ1 (4-amino-4-deoxychorismate synthase)
- SSB2 (Hsp70 family ATPase SSB2)
- SRO9 (Sro9p)
- TKL1 (transketolase TKL1)
- RUB1 (NEDD8 family protein RUB1)
